Compounds and their targets, DrugCentral
Organism: Rattus norvegicus
Each line gives the genes, then the name.

Rxra (pEC50 6.96; nuclear hormone receptor) -> alitretinoin
Rxra (pEC50 7.4; nuclear hormone receptor) -> bexarotene
Ryr2 (pIC50 7.152; ion channel) -> hydralazine
Scn10a (pIC50 4.51; ion channel) -> mexiletine
Scn1a (pIC50 5.22; ion channel); Scn2a (pIC50 5.22; ion channel); Scn3a (pIC50 5.22; ion channel) -> tetracaine
Scn1a (pIC50 5.6; ion channel); Scn2a (pIC50 5.6; ion channel); Scn3a (pIC50 5.6; ion channel) -> phenobarbital
Scn1a (pKi 7.11; ion channel); Scn2a (pKi 7.11; ion channel); Scn3a (pKi 7.11; ion channel) -> lidoflazine
Scn2a (blocker; pIC50 4.52; ion channel); Scn3a (pIC50 6.38; ion channel); Scn10a (pIC50 4.8; ion channel) -> lacosamide
Scn2a (blocker; pIC50 6; ion channel) -> etidocaine
Scn2a (pIC50 4.01; ion channel); Ca2 (pIC50 5.85; enzyme) -> topiramate
Scn2a (pIC50 4.66; ion channel); Scn1a (pIC50 4.4; ion channel); Scn3a (pIC50 4.4; ion channel) -> phenytoin
Scn2a (pIC50 6.59; ion channel) -> lubeluzole
Si (pIC50 6.24; enzyme); Gaa (pIC50 5.68; enzyme); Treh (pIC50 4.89; enzyme) -> miglustat
Si (pIC50 6.4; enzyme); Gaa (pKi 5.46; enzyme) -> acarbose
Si (pIC50 6.96; enzyme); Gaa (pKi 6.34; enzyme) -> miglitol
Si (pIC50 7.15; enzyme); Gaa (pIC50 6.96; enzyme) -> voglibose
Sigmar1 (inhibitor; pKi 6.82; membrane receptor) -> dimemorfan
Sigmar1 (pKi 6.66; membrane receptor); Slc18a3 (pKi 5.34; transporter); Tmem97 (pKi 7.5; unclassified) -> dolutegravir
Sigmar1 (pKi 9.1; membrane receptor) -> trifluperidol
Slc17a8 (pKi 7.4; transporter) -> evans blue
Slc18a2 (inhibitor; pKi 6.73; transporter) -> valbenazine
Slc18a2 (pKi 5.61; transporter); Taar1 (pEC50 6.88; gpcr) -> methamphetamine
Slc18a2 (pKi 8.12; transporter) -> tetrabenazine
Slc18a3 (pIC50 5.01; transporter) -> rose bengal
Slc1a5 (pIC50 4.24; transporter) -> asparagine
Slc1a5 (pIC50 4.57; transporter) -> glutamine
Slc22a6 (pKi 4.26; transporter) -> tolbutamide
Slc22a6 (pKi 4.4; transporter) -> chlorpropamide
Slc22a6 (pKi 5.04; transporter) -> nateglinide
Slc29a2 (pIC50 5.06; transporter) -> dilazep
Slc5a2 (inhibitor; pIC50 8.2; transporter); Slc5a1 (inhibitor; pIC50 5.93; transporter) -> ipragliflozin
Slc5a2 (pEC50 8.52; transporter) -> dapagliflozin
Slc5a2 (pIC50 8.94; transporter) -> ertugliflozin
Slc6a1 (pKi 7.17; transporter) -> tiagabine
Slc6a19 (inhibitor; pIC50 4.64; transporter) -> nimesulide
Slc6a3 (pIC50 6.38; transporter) -> diphenylpyraline
Slc6a3 (pIC50 6; transporter) -> amineptine
Slc6a3 (pIC50 7.08; transporter) -> methylphenidate
Slc6a3 (pKi 5.49; transporter) -> armodafinil
Slc6a3 (pKi 5.51; transporter); Sigmar1 (pKi 7.96; membrane receptor) -> pentoxyverine
